# BL6127 (OXSR1)

Organism: Homo sapiens
Source: Harmonizome dataset NURSA Protein Complexes
Set type: protein complex
Association: protein-protein complex associations by identification of protein in complex recovered using IP-MS
Measurement: protein complex by immuno-precipitation followed by mass spectrometry

Genes (175):
STK39, TUBB2A, CNOT9, SPIRE1, CCT2, EEF1G, MATR3, PSMB1, TUBB6, SQSTM1, ARHGDIA, TSPOAP1, ANP32A, DNM2, PEBP1, YWHAG, TUBB, MED26, RPS14, POLDIP3, IGFBP3, CCT5, SH3BGRL3, YWHAZ, EEF2,
TAGLN3, CYP24A1, TTN, HNF4G, HSP90B1, TPI1, SFN, PKP3, PPFIBP1, CBR1, RPLP0, ELOC, DCAF1, YWHAB, ELOB, PPP1CB, CSF2RB, RPL22, S100A6, WNK3, HSPA4L, HSPA1L, DDX3Y, NOLC1, YWHAQ,
LDHB, CFL1, UBA1, ACTG1, EIF4A2, PFKP, GAPVD1, WNK4, KIF11, PPFIA1, VIM, PRDX2, S100P, NSDHL, SRCIN1, TUBB7P, HSPA1B, TUBB4B, WNK2, HSPA2, LDHA, EEF1A2, MARS1, ENO3, AGAP3,
RAB38, IPO5, MAP7, RPS27A, ALDOA, TUBA4A, PPP1CC, EEF1A1, HNRNPU, CUL2, TUBA3E, DDB1, HSP90AA1, CCT8, COPZ1, CFL2, FTL, CAD, HSPA8, PPFIA2, KIF2C, CAPG, GCN1, CCAR2, EIF4A3,
HSPA4, ACTG2, PCBP2, WNK1, RPS23, YWHAE, ENO1, KARS1, HSPA5, RPL11, UBA52, ACTB, PFN1, TUBA1C, H4C1, CCT7, HSP90AB1, NME1-NME2, PGK1, CEP170B, MRPL36, PHGDH, NACA, TUBA1B, ERC1,
GAPDH, CACNA1S, TRIM28, PTBP1, ANXA1, PLIN3, IARS1, TUBB3, NUCLEOLIN, ACLY, IMPDH2, PCBP1, EIF4G1, DCD, DNAJA1, SYNCRIP, TRIP13, H2AC8, SET, ACTC1, PGAM1, UBAP2L, TXN, PPIA, PPP1R12C,
FASN, EPRS1, KPNB1, HSPB1, HSPA6, PPP1R12A, RAN, NDRG1, PRDX1, GPI, NAT10, KIF2A, XPO1, CCT4, ANXA2, DHX9, PPP1R12B, EEF1D, NAP1L1, C4B, PKM, HSPH1, OXSR1, TKT, VARS1
